Disease: common variable immunodeficiency 6
Species: Rattus norvegicus
Database: Rat Genome Database disease ontology annotations
Description: A common variable immunodeficiency that has material basis in homozygous mutation in the CD81 gene on chromosome 11p.
Identifier: DOID:0081149
Synonyms: ANTIBODY DEFICIENCY DUE TO CD81 DEFECT; CD81-RELATED CONDITION; CVID6
Parent terms: is a autosomal recessive disease; is a common variable immunodeficiency
Evidence codes: ISO sequence orthology

Genes annotated directly (1):
- Cd81 (Cd81 molecule): ISO from OMIM; ISO from ClinVar PMID:25741868
